Organism: Homo sapiens
Source: ChEA3 tissue library, prostate
Content: genes co-expressed with the factor in samples of this tissue

Co-expressed genes (300):
NOTCH1, IFITM10, NACC1, CTD-2135J3.4, ATP13A5, CHADL, RP11-736N17.9, SLC9A3, CORO6, FBXO2, PLEKHH3, STX10, CTB-60B18.23, KLK5, IRX4, DAB2IP, SLC2A4RG, MEX3D, TFCP2L1, SLC1A3, SCPEP1, WDR91, UGT1A6, RP11-295K3.1, RNF44,
COL5A1, CDC42BPG, CELSR2, AC003682.17, JAG2, SREBF1, C1QTNF5, CYB561A3, RPL5P19, VAV2, EPB41L1, INAFM1, FXYD2, SLC7A5, SORCS2, ZNF865, HEG1, ANAPC2, PITX1, AC018696.1, SLX1A, FZD10, OSBP2, NDST1, SCNN1A,
MRC2, PPIP5K1, PRRC2B, HS6ST1, DLL1, DDR1, IER2, LIPI, NHERF1, RXRA, HNRNPA0, RAP2CP1, MTSS2, SNN, MIGA2, ALDH3A1, CYP1A1, SC5D, FOXC2, DND1P1, U82695.9, DVL3, TRAV30, SCAF1, NDOR1,
ARHGAP33, CTD-2116N17.1, PRRC2A, LAMA5, ABCA7, TRMT1, PRR12, RABL6, ADGRG1, ERF, SIRPA, GPR68, EFS, TSPY5P, BRD3, ZNF385A, TMEM132A, TKT, ESPN, PPP1R13L, DIDO1, KMT5C, NEURL1B, HCFC1, LMO1,
NGB, NHSL3, CDH24, CTSD, AC018641.7, TUSC1, NINJ1, HOXD11, PIK3R2, RCCD1, TBC1D2, PKN3, MMP14, ANKRD9, H1-10, MLLT1, GMIP, PPDPF, SIX5, IRX3, INPP5E, THEMIS3P, B4GALT1, CASKIN2, MAST3,
SAPCD2, RP11-80H5.5, BRME1, PAK4, ZNF628, CA15P1, AJM1, SOX12, DOT1L, ZNF703, NR2F6, MAML1, TP53INP2, CELSR1, TAOK2, ANO8, EPN1, AKR1B1P6, RAB40C, PLXNB2, MRTFA, CDKN2B, DAG1, CHERP, RAI1,
DYNC2I2, ZER1, ANKRD20A18P, TAF4, ILF3, DNMT3B, FAT2, PPP1R37, MXRA5, NCS1, PNPLA3, TTYH3, LSM14B, ARL4D, FOLR1, CIC, C21orf58, PRRG4, MAP2K7, HOXA5, GMEB2, LHB, RPS23P10, ARHGEF34P, TBC1D10B,
SACK1D, SACK1H, ZNF579, SH2B1, MAP1S, PLXNA1, RGS3, CRYBB3, TNK2, MYPOP, SREBF2, UBE2CP2, FAM53B, PNLDC1, HOMER3, IGFL1P1, TEX14BP, CES2, DYRK1B, ALG12, COL7A1, OR1R1, DNM1, SF3A2, PLK2,
AKT1S1, PCNA, ALDH16A1, RP1-85D24.3, STK11, MED25, NTF4, IRX2, OGDH, ATN1, CHAF1A, PIDD1, U2AF2, USF2, PIF1, LTBP2, FZD1, BRAT1, HNRNPUL2-BSCL2, SS18L1, WIZ, AHDC1, HOXD9, WNK1, MMP15,
SF3A1, TLE3, OGFR, LIMK1, SMARCA4, WDR90, CH507-9B2.1, RAI14, LMTK3, RP11-958N24.1, TEAD2, TPRN, LMNB1, PTPA, IRF2BP1, RP11-536P16.5, CKMT1A, PTPRF, SUN2, EPS8L2, AMER1, CC2D1A, PRKACA, IKBKGP1, RPL38P3,
CDK5RAP2, JUP, CHTF18, NFIC, ATP6V0C, SOCS7, FBXO46, CDKN2A, CEP170B, DMWD, IQCE, ZC3H4, PRDM15, TBC1D9B, NOTCH3, PIAS4, STPG3, FIZ1, RBM15B, ZFP57, EPHB2, TMEM74, NOC2LP1, EDC3, MINK1,
SLC43A2, HIP1R, DGCR2, CTD-2105E13.6, CNOT12, RP11-460E7.9, CABIN1, LLGL2, ELAVL2, OSBPL5, VDR, AC114812.5, FASN, PHRF1, SFRP1, CGB7, CDC42EP3, MTCL2, SMAD6, LIME1, ZSWIM4, GLIS2, DMPK, ANXA8L1, NACC2

Transcription factor: NFIX (nuclear factor I X)
